Disease: Early infantile epileptic encephalopathy with suppression bursts
Species: Homo sapiens
Database: DisGeNET, curated associations
UMLS: C0393706
Class: Disease or Syndrome

Associated genes (16):
- ARX (aristaless related homeobox): score 0.78; CLINGEN, ORPHANET; 10 papers
- GNAO1 (G protein subunit alpha o1): score 0.51; CLINGEN, ORPHANET; 13 papers
- CDKL5 (cyclin dependent kinase like 5): score 0.50; ORPHANET; 1 papers
- SIK1 (salt inducible kinase 1): score 0.50; CLINGEN, ORPHANET; 2 papers
- STXBP1 (syntaxin binding protein 1): score 0.40; ORPHANET; 1 papers
- SCN2A (sodium voltage-gated channel alpha subunit 2): score 0.36; ORPHANET; 2 papers
- CASK (calcium/calmodulin dependent serine protein kinase): score 0.31; ORPHANET; 1 papers
- PIGQ (phosphatidylinositol glycan anchor biosynthesis class Q): score 0.31; ORPHANET; 1 papers
- DNM1 (dynamin 1): score 0.30; CLINGEN; 10 papers
- KCNA1 (potassium voltage-gated channel subfamily A member 1): score 0.30; ORPHANET; 1 papers
- NEUROD2 (neuronal differentiation 2): score 0.30; ORPHANET; 1 papers
- SCN1A (sodium voltage-gated channel alpha subunit 1): score 0.30; CLINGEN; 2 papers
- PNKP (polynucleotide kinase 3'-phosphatase): score 0.30; ORPHANET; 1 papers
- PIGP (phosphatidylinositol glycan anchor biosynthesis class P): score 0.30; ORPHANET; 1 papers
- SLC25A22 (solute carrier family 25 member 22): score 0.30; ORPHANET; 1 papers
- TRIM8 (tripartite motif containing 8): score 0.30; ORPHANET; 1 papers
